Gene set: TRDN-AS1
Species: Homo sapiens
Database: Enrichr library lncHUB lncRNA Co-Expression
Set type: genes whose expression correlates most with the named gene across public RNA-seq samples
Resource: https://amp.pharm.mssm.edu/lnchub/

Genes (100):
- KLHL41 (kelch like family member 41)
- MYPN (myopalladin)
- OR1A2 (olfactory receptor family 1 subfamily A member 2)
- OR6C65 (olfactory receptor family 6 subfamily C member 65)
- GABRR1 (gamma-aminobutyric acid type A receptor subunit rho1)
- YIPF7 (Yip1 domain family member 7)
- TMOD4 (tropomodulin 4)
- TRDN (triadin)
- OR10W1 (olfactory receptor family 10 subfamily W member 1)
- OR4K2 (olfactory receptor family 4 subfamily K member 2)
- MTRF1L (mitochondrial translation release factor 1 like)
- KLHL30 (kelch like family member 30)
- C20orf173 (chromosome 20 open reading frame 173)
- SMPX (small muscle protein X-linked)
- OR8H2 (olfactory receptor family 8 subfamily H member 2)
- MYOT (myotilin)
- MYF6 (myogenic factor 6)
- OR2B3 (olfactory receptor family 2 subfamily B member 3)
- OS9 (OS9 endoplasmic reticulum lectin)
- OR8D2 (olfactory receptor family 8 subfamily D member 2)
- GABRA6 (gamma-aminobutyric acid type A receptor subunit alpha6)
- OR1A1 (olfactory receptor family 1 subfamily A member 1)
- KLHL40 (kelch like family member 40)
- PDLIM3 (PDZ and LIM domain 3)
- OR4D9 (olfactory receptor family 4 subfamily D member 9)
- PRAMEF18 (PRAME family member 18)
- ANGPTL1 (angiopoietin like 1)
- SLC36A3 (solute carrier family 36 member 3)
- STRIT1 (small transmembrane regulator of ion transport 1)
- EPM2A (EPM2A glucan phosphatase, laforin)
- SMCO1 (single-pass membrane protein with coiled-coil domains 1)
- TICAM2 (TIR domain containing adaptor molecule 2)
- PRIMA1 (proline rich membrane anchor 1)
- LDB3 (LIM domain binding 3)
- ZFPM2 (zinc finger protein, FOG family member 2)
- MAMDC2 (MAM domain containing 2)
- ACTN2 (actinin alpha 2)
- SORBS1 (sorbin and SH3 domain containing 1)
- OR4C5 (olfactory receptor family 4 subfamily C member 5)
- KCNA7 (potassium voltage-gated channel subfamily A member 7)
- MYOM1 (myomesin 1)
- NANOGNB (NANOG neighbor homeobox)
- MYH6 (myosin heavy chain 6)
- ADAM30 (ADAM metallopeptidase domain 30)
- CAND2 (cullin associated and neddylation dissociated 2 (putative))
- OR4K5 (olfactory receptor family 4 subfamily K member 5)
- SPMAP2 (sperm microtubule associated protein 2)
- HSF2 (heat shock transcription factor 2)
- OR6C75 (olfactory receptor family 6 subfamily C member 75)
- PERM1 (PPARGC1 and ESRR induced regulator, muscle 1)
- TSTD3P (thiosulfate sulfurtransferase like domain containing 3, pseudogene)
- C10orf71 (chromosome 10 open reading frame 71)
- CAVIN4 (caveolae associated protein 4)
- PIP5K1C (phosphatidylinositol-4-phosphate 5-kinase type 1 gamma)
- DPP10 (dipeptidyl peptidase like 10)
- GSTT4 (glutathione S-transferase theta 4)
- LMOD2 (leiomodin 2)
- IFFO1 (intermediate filament family orphan 1)
- CTNNA3 (catenin alpha 3)
- COL14A1 (collagen type XIV alpha 1 chain)
- SGCG (sarcoglycan gamma)
- CBLL2 (Cbl proto-oncogene like 2)
- MCRS1 (microspherule protein 1)
- SLC2A4 (solute carrier family 2 member 4)
- ZIM3 (zinc finger imprinted 3)
- TERB1 (telomere repeat binding bouquet formation protein 1)
- SH3BGR (SH3 domain binding glutamate rich protein)
- OR51V1 (olfactory receptor family 51 subfamily V member 1)
- CASQ1 (calsequestrin 1)
- EXD1 (exonuclease 3'-5' domain containing 1)
- FOXJ2 (forkhead box J2)
- TMPRSS12 (transmembrane serine protease 12)
- SMYD1 (SET and MYND domain containing 1)
- OR6Q1 (olfactory receptor family 6 subfamily Q member 1)
- ANKRD30BL (ankyrin repeat domain 30B like)
- OR5AC2 (olfactory receptor family 5 subfamily AC member 2)
- TAS2R14 (taste 2 receptor member 14)
- C1QTNF2 (C1q and TNF related 2)
- MYOZ1 (myozenin 1)
- OR12D3 (olfactory receptor family 12 subfamily D member 3)
- KCNA6 (potassium voltage-gated channel subfamily A member 6)
- LMOD3 (leiomodin 3)
- COX6A2 (cytochrome c oxidase subunit 6A2)
- TAS2R39 (taste 2 receptor member 39)
- BOLL (boule RNA binding protein)
- PGGT1B (protein geranylgeranyltransferase type I subunit beta)
- LRTM3 (leucine rich repeat transmembrane protein 3)
- ANKRD39 (ankyrin repeat domain 39)
- TXNDC8 (thioredoxin domain containing 8)
- ASB18 (ankyrin repeat and SOCS box containing 18)
- MGAT4D (MGAT4 family member D)
- XIRP1 (xin actin binding repeat containing 1)
- MAS1 (MAS1 proto-oncogene, G protein-coupled receptor)
- SLN (sarcolipin)
- OR6Y1 (olfactory receptor family 6 subfamily Y member 1)
- ANKRD23 (ankyrin repeat domain 23)
- ASB10 (ankyrin repeat and SOCS box containing 10)
- DEFB116 (defensin beta 116)
- ART1 (ADP-ribosyltransferase 1)
- DUSP29 (dual specificity phosphatase 29)
